Organism: Homo sapiens
Source: miEAA, miRTarBase mature

microRNAs (12):
hsa-miR-15a-5p, hsa-miR-15b-5p, hsa-miR-16-5p, hsa-miR-195-5p, hsa-miR-26b-5p, hsa-miR-30a-5p, hsa-miR-30b-5p, hsa-miR-30c-5p, hsa-miR-30d-5p, hsa-miR-30e-5p, hsa-miR-31-5p, hsa-miR-941

microRNA set: CREG1
